Organism: Homo sapiens
Source: Probes & Drugs

Targets (7):
- MAPT (microtubule associated protein tau): biochemical pActivity 4.9
- MEN1 (menin 1): biochemical pActivity 4.5
- FTL (ferritin light chain): biochemical pActivity 4.6
- ALDH1A1 (aldehyde dehydrogenase 1 family member A1): biochemical pActivity 4.4
- RORC (RAR related orphan receptor C): biochemical pActivity 5.55
- KMT2A (lysine methyltransferase 2A): biochemical pActivity 4.5
- ROCK1 (Rho associated coiled-coil containing protein kinase 1): biochemical pActivity 6.27

Compound: WAY-624704
